macrophage migration inhibitory factor receptor complex
Gallus gallus, Gene Ontology annotations

A protein complex that binds macrophage migration inhibitory factor. Comprises CD74 and CD44 cell surface proteins.

Identifier: GO:0035692
Parent terms: is a signaling receptor complex
Aspect: cellular component
Evidence codes: IBA biological aspect of ancestor; IEA electronic annotation

Genes annotated directly (2):
- CD44 (CD44 molecule): part of, IBA
- CD74 (CD74 molecule): part of, IEA
